# autosomal recessive osteopetrosis 4

Organism: Homo sapiens
Source: Alliance of Genome Resources disease annotations
Evidence codes: IAGP association of genotype and phenotype; IEA electronic annotation

An osteopetrosis characterized by autosomal recessive inheritance that has material basis in homozygous or compound heterozygous mutation in the CLCN7 gene on chromosome 16p13.

Associated genes (1):
- CLCN7 (Cl-/H+ antiporter 7): implicated via orthology, IEA based on Clcn7 (Mmu) | implicated, IAGP

Identifier: DOID:0110944
Synonyms: infantile malignant osteopetrosis 2; OPTB4
Parent terms: is a autosomal recessive disease; is a osteopetrosis
